Organism: Rattus norvegicus
Source: Rat Genome Database disease ontology annotations
Evidence codes: ISO sequence orthology

Genes annotated directly (1):
- Csf3 (colony stimulating factor 3): treatment, ISO PMID:20100783

Disease: allergic cutaneous vasculitis
A hypersensitivity vasculitis that results in inflammation of small blood vessels, characterized clinically by palpable purpura, which is a slightly elevated purpuric rash over one or more areas of the skin.
Identifier: DOID:11450
Synonyms: allergic cutaneous angiitides; Allergic Cutaneous Angiitis; allergic cutaneous vasculitides; autoimmune hypersensitivity angiitis; Cutaneous Leukocytoclastic Angiitides; Cutaneous Leukocytoclastic Angiitis
Parent terms: is a skin disease; is a hypersensitivity vasculitis
